microRNA set: telomere maintenance via telomerase (GO:0007004)
Species: Mus musculus
Database: miEAA, GO Annotations indirect mature

microRNAs (22):
- mmu-miR-105
- mmu-miR-129-5p
- mmu-miR-140-5p
- mmu-miR-150-5p
- mmu-miR-1896
- mmu-miR-1971
- mmu-miR-1981-5p
- mmu-miR-291a-3p
- mmu-miR-294-3p
- mmu-miR-295-3p
- mmu-miR-302a-3p
- mmu-miR-302b-3p
- mmu-miR-302d-3p
- mmu-miR-3087-3p
- mmu-miR-3110-5p
- mmu-miR-3470b
- mmu-miR-378a-3p
- mmu-miR-434-3p
- mmu-miR-5125
- mmu-miR-5127
- mmu-miR-692
- mmu-miR-694
